# decreased tRNA (guanine(9)-N(1))-methyltransferase activity

Organism: Schizosaccharomyces pombe
Source: PomBase single-locus phenotype annotations

A molecular function phenotype in which the observed rate of tRNA (guanine(9)-N(1))-methyltransferase activity is decreased.

Genes whose perturbation gives this phenotype (1):
- trm10 (tRNA m(1)G methyltransferase Trm10): trm10-74 (partial_amino_acid_deletion, Not assayed or wild type, Enzyme assay data) PMID:24081582; trm10-M2 (amino_acid_mutation, Not assayed or wild type, Enzyme assay data) PMID:24081582; trm10-N209A (amino_acid_mutation, Not assayed or wild type, Enzyme assay data) PMID:24081582; 5 more

Identifier: FYPO:0002765
Synonyms: reduced tRNA (guanine(9)-N(1))-methyltransferase activity
Parent terms: is a decreased catalytic activity; is a abnormal tRNA (guanine(9)-N(1))-methyltransferase activity
